GO term: meiotic attachment of telomere to nuclear envelope
Species: Homo sapiens
Database: Gene Ontology annotations
Description: The meiotic cell cycle process in which physical connections are formed between telomeric heterochromatin and the nuclear envelope, facilitating bouquet formation.
Identifier: GO:0070197
Parent terms: is a chromosome attachment to the nuclear envelope; is a meiotic cell cycle process; part of meiotic telomere tethering at nuclear periphery
Aspect: biological process
Evidence codes: IBA biological aspect of ancestor; IEA electronic annotation; ISS sequence or structural similarity

Genes annotated directly (5):
- FBXO47 (F-box protein 47): involved in, ISS; IEA
- MAJIN (membrane anchored junction protein): involved in, ISS; IBA; IEA
- SUN1 (Sad1 and UNC84 domain containing 1): involved in, IEA
- TERB1 (telomere repeat binding bouquet formation protein 1): involved in, IEA; ISS; IBA
- TERB2 (telomere repeat binding bouquet formation protein 2): involved in, ISS; IBA; IEA
